Organism: Mus musculus
Source: CellMarker 2.0
Tissue: Bone marrow
Condition: normal

Marker genes (17):
- Ly86 (lymphocyte antigen 86): experiment (PMID 32470390)
- Csf1r (colony stimulating factor 1 receptor): experiment (PMID 32470390)
- Irf5 (interferon regulatory factor 5): experiment (PMID 32470390)
- Klf4 (Kruppel-like transcription factor 4 (gut)): experiment (PMID 32470390)
- H2-Aa (histocompatibility 2, class II antigen A, alpha): experiment (PMID 32470390)
- Irf8 (interferon regulatory factor 8): experiment (PMID 32470390)
- Ly6c2 (lymphocyte antigen 6 family memberC2): experiment (PMID 32470390)
- Itgam (integrin alpha M): experiment (PMID 32470390)
- Batf3 (basic leucine zipper transcription factor, ATF-like 3): experiment (PMID 32470390)
- Adgre1 (adhesion G protein-coupled receptor E1): experiment (PMID 32470390)
- Zbtb46 (zinc finger and BTB domain containing 46): experiment (PMID 32470390)
- Ctss (cathepsin S): experiment (PMID 32470390)
- F13a1 (coagulation factor XIII, A1 subunit): experiment (PMID 32470390)
- Flt3 (FMS-like tyrosine kinase 3): experiment (PMID 32470390)
- Cx3cr1 (C-X3-C motif chemokine receptor 1): experiment (PMID 32470390)
- Tsc22d1 (TSC22 domain family, member 1): experiment (PMID 32470390)
- Zeb2 (zinc finger E-box binding homeobox 2): experiment (PMID 32470390)

Cell type: Monocyte-dendritic cell, Bone marrow
Papers: Extensive Remodeling of the Immune Microenvironment in B-cell Acute Lymphoblastic Leukemia. Cancer cell 2020 (PMID 32470390)
